Gene set: GOBP_HEME_BIOSYNTHETIC_PROCESS
Species: Mus musculus
Database: MSigDB 2026.2.Mm, GO biological process
Description: heme biosynthetic process
Exact source: GO:0006783

Members (26):
- Urod (uroporphyrinogen decarboxylase)
- Cpox (coproporphyrinogen oxidase)
- Slc11a2 (solute carrier family 11 (proton-coupled divalent metal ion transporters), member 2)
- Cox15 (cytochrome c oxidase assembly protein 15)
- Abcg2 (ATP binding cassette subfamily G member 2 (Junior blood group))
- Abcb7 (ATP-binding cassette, sub-family B member 7)
- Ppox (protoporphyrinogen oxidase)
- Tmem14c (transmembrane protein 14C)
- Atp5if1 (ATP synthase inhibitory factor subunit 1)
- Hnf1a (HNF1 homeobox A)
- Fxn (frataxin)
- Slc6a9 (solute carrier family 6 (neurotransmitter transporter, glycine), member 9)
- Uros (uroporphyrinogen III synthase)
- Cox10 (heme A:farnesyltransferase cytochrome c oxidase assembly factor 10)
- Flvcr1 (feline leukemia virus subgroup C cellular receptor 1)
- Pgrmc1 (progesterone receptor membrane component 1)
- Alad (aminolevulinate, delta-, dehydratase)
- Fech (ferrochelatase)
- Snx3 (sorting nexin 3)
- Srrd (SRR1 domain containing)
- Alas1 (aminolevulinic acid synthase 1)
- Fam210b
- Alas2 (aminolevulinic acid synthase 2, erythroid)
- Hmbs (hydroxymethylbilane synthase)
- Hemgn (hemogen)
- Abcb10 (ATP-binding cassette, sub-family B member 10)
